Organism: Saccharomyces cerevisiae S288C
Source: Saccharomyces Genome Database phenotype annotations

Genes whose perturbation gives this phenotype (177):
- FAR7: null, systematic mutation set PMID:28428821
- APL2: null, systematic mutation set PMID:28428821
- ROM2: null, systematic mutation set PMID:28428821
- APT1: null, systematic mutation set PMID:28428821
- IZH3: null, systematic mutation set PMID:28428821
- KAR3: null, systematic mutation set PMID:28428821
- HOG1: null, systematic mutation set PMID:28428821
- BUD27: null, systematic mutation set PMID:28428821
- BRO1: null, systematic mutation set PMID:28428821
- GPP2 (glycerol-1-phosphatase GPP2): null, systematic mutation set PMID:28428821
- SCH9: null, systematic mutation set PMID:28428821
- ECM1: null, systematic mutation set PMID:28428821
- CLA4: null, systematic mutation set PMID:28428821
- PRS3: null, systematic mutation set PMID:28428821
- BUD28: null, systematic mutation set PMID:28428821
- RCY1: null, systematic mutation set PMID:28428821
- CPP3: null, systematic mutation set PMID:28428821
- CAF16: null, systematic mutation set PMID:28428821
- EXO5 (Exo5p): null, systematic mutation set PMID:28428821
- LTE1: null, systematic mutation set PMID:28428821
- PHO2: null, systematic mutation set PMID:28428821
- ZRT3: null, systematic mutation set PMID:28428821
- BST1: null, systematic mutation set PMID:28428821
- VPS16: null, systematic mutation set PMID:28428821
- YKE4: null, systematic mutation set PMID:28428821
- SCS22: null, systematic mutation set PMID:28428821
- LEA1: null, systematic mutation set PMID:28428821
- AIM4: null, systematic mutation set PMID:28428821
- SGF73: null, systematic mutation set PMID:28428821
- VPS25: null, systematic mutation set PMID:28428821
- SKI8 (SKI complex subunit WD repeat protein SKI8): null, systematic mutation set PMID:28428821
- MTO1: null, systematic mutation set PMID:28428821
- PMP1: null, systematic mutation set PMID:28428821
- TRS65: null, systematic mutation set PMID:28428821
- SEG2 (Seg2p): null, systematic mutation set PMID:28428821
- BRE1: null, systematic mutation set PMID:28428821
- SKN7: null, systematic mutation set PMID:28428821
- SIN4: null, systematic mutation set PMID:28428821
- MET10: null, systematic mutation set PMID:28428821
- ELO2: null, systematic mutation set PMID:28428821
- BRP1: null, systematic mutation set PMID:28428821
- FIS1: null, systematic mutation set PMID:28428821
- RPL27A: null, systematic mutation set PMID:28428821
- PHO80: null, systematic mutation set PMID:28428821
- YHR007C-A: null, systematic mutation set PMID:28428821
- VAM7: null, systematic mutation set PMID:28428821
- VID28: null, systematic mutation set PMID:28428821
- RSC2: null, systematic mutation set PMID:28428821
- MON2: null, systematic mutation set PMID:28428821
- ADO1: null, systematic mutation set PMID:28428821
- YIL028W: null, systematic mutation set PMID:28428821
- YFR012W-A: null, systematic mutation set PMID:28428821
- SAP30: null, systematic mutation set PMID:28428821
- RAD6: null, systematic mutation set PMID:28428821
- HAA1: null, systematic mutation set PMID:28428821
- OST4: null, systematic mutation set PMID:28428821
- RPE1 (ribulose-phosphate 3-epimerase RPE1): null, classical genetics, reduced growth relative to wt in liquid media containing 30 mM formic acid PMID:38708451
- GLN3: null, systematic mutation set PMID:28428821
- VPS54: null, systematic mutation set PMID:28428821
- BCH1: null, systematic mutation set PMID:28428821
- VPS13 (membrane morphogenesis protein VPS13): null, systematic mutation set PMID:28428821
- SPT8: null, systematic mutation set PMID:28428821
- AIM10: null, systematic mutation set PMID:28428821
- TEF4 (translation elongation factor EF1B gamma): null, systematic mutation set PMID:28428821
- VAM6: null, systematic mutation set PMID:28428821
- FKS1: null, systematic mutation set PMID:28428821
- RPL35A: null, systematic mutation set PMID:28428821
- TPS2: null, systematic mutation set PMID:28428821
- GOR1: null, systematic mutation set PMID:28428821
- YLR358C: null, systematic mutation set PMID:28428821
- HRK1: null, systematic mutation set PMID:28428821
- RSA1: null, systematic mutation set PMID:28428821
- ELO3: null, systematic mutation set PMID:28428821
- MSS51: null, systematic mutation set PMID:28428821
- YCR025C: null, systematic mutation set PMID:28428821
- OPI11 (Dubious open reading frame; unlikely to encode a functional protein, based on available experimental and comparative sequence data; largely overlaps verified gene RPL43A/YPR043W; deletion confers sensitivity to GSAO): null, systematic mutation set PMID:28428821
- LTV1: null, systematic mutation set PMID:28428821
- YFL041W-A: null, systematic mutation set PMID:28428821
- TMA23: null, systematic mutation set PMID:28428821
- YNL296W: null, systematic mutation set PMID:28428821
- UBI4 (ubiquitin): null, systematic mutation set PMID:28428821
- DEP1: null, systematic mutation set PMID:28428821
- BUD25 (Bud25p): null, systematic mutation set PMID:28428821
- RTG2: null, systematic mutation set PMID:28428821
- RPS11A: null, systematic mutation set PMID:28428821
- RTF1: null, systematic mutation set PMID:28428821
- SIP3: null, systematic mutation set PMID:28428821
- RXT2: null, systematic mutation set PMID:28428821
- TRP4: null, systematic mutation set PMID:28428821
- MED1: null, systematic mutation set PMID:28428821
- MCH5: null, systematic mutation set PMID:28428821
- BEM2: null, systematic mutation set PMID:28428821
- PAF1: null, systematic mutation set PMID:28428821
- ZWF1: null, systematic mutation set PMID:28428821; null, classical genetics, growth completely inhibited in the presence of 30-40 mM formic acid using spot assays, reduced growt PMID:38708451
- YJL206C: null, systematic mutation set PMID:28428821
- GCS1: null, systematic mutation set PMID:28428821
- PIF1: null, systematic mutation set PMID:28428821
- ZNF1: null, classical genetics, severe growth inhibition relative to wt in the presence of 40 mM formic acid using spot assays, redu PMID:38708451
- OPT2: null, systematic mutation set PMID:28428821
- PEP8: null, systematic mutation set PMID:28428821
- YOL050C: null, systematic mutation set PMID:28428821
- TAN1: null, systematic mutation set PMID:28428821
- ARF1 (Arf family GTPase ARF1): null, systematic mutation set PMID:28428821
- RPS7A: null, systematic mutation set PMID:28428821
- PMT2: null, systematic mutation set PMID:28428821
- SIN3: null, systematic mutation set PMID:28428821
- FYV4: null, systematic mutation set PMID:28428821
- URE2: null, systematic mutation set PMID:28428821
- SPO22: null, systematic mutation set PMID:28428821
- YPT31 (Rab family GTPase YPT31): null, systematic mutation set PMID:28428821
- ERG5: null, systematic mutation set PMID:28428821
- SWI3: null, systematic mutation set PMID:28428821
- VPS5: null, systematic mutation set PMID:28428821
- TKL1: null, classical genetics, reduced growth relative to wt in liquid media containing 30 mM formic acid PMID:38708451
- SRN2: null, systematic mutation set PMID:28428821
- EMA17 (Ema17p): null, systematic mutation set PMID:28428821
- VPS65: null, systematic mutation set PMID:28428821
- RPL14A: null, systematic mutation set PMID:28428821
- FEN2: null, systematic mutation set PMID:28428821
- SNF7: null, systematic mutation set PMID:28428821
- GSF2: null, systematic mutation set PMID:28428821
- LEM3: null, systematic mutation set PMID:28428821
- VPS61: null, systematic mutation set PMID:28428821
- CHS5: null, systematic mutation set PMID:28428821
- VID24 (glucose-induced degradation complex subunit VID24): null, systematic mutation set PMID:28428821
- CSF1: null, systematic mutation set PMID:28428821
- GCN1: null, systematic mutation set PMID:28428821
- GCN4: null, systematic mutation set PMID:28428821
- ORM2: null, systematic mutation set PMID:28428821
- WHI2: null, systematic mutation set PMID:28428821
- RPN10: null, systematic mutation set PMID:28428821
- ZAP1: null, systematic mutation set PMID:28428821
- GPD2 (glycerol-3-phosphate dehydrogenase (NAD(+)) GPD2): null, systematic mutation set PMID:28428821
- HXK2: null, systematic mutation set PMID:28428821
- YBR221W-A: null, systematic mutation set PMID:28428821
- VMA21: null, systematic mutation set PMID:28428821
- BRE2: null, systematic mutation set PMID:28428821
- RBS1: null, systematic mutation set PMID:28428821
- MFA1: null, systematic mutation set PMID:28428821
- FPS1: null, systematic mutation set PMID:28428821
- STE50: null, systematic mutation set PMID:28428821
- UBP6: null, systematic mutation set PMID:28428821
- MET7: null, systematic mutation set PMID:28428821
- SNG1: null, systematic mutation set PMID:28428821
- RPL21A: null, systematic mutation set PMID:28428821
- FAA1: null, systematic mutation set PMID:28428821
- ATG14: null, systematic mutation set PMID:28428821
- FAB1: null, systematic mutation set PMID:28428821
- SYF2 (Syf2p): null, systematic mutation set PMID:28428821
- VMA13: null, systematic mutation set PMID:28428821
- RPS16A: null, systematic mutation set PMID:28428821
- ERG3: null, systematic mutation set PMID:28428821
- HCR1: null, systematic mutation set PMID:28428821
- PUN1: null, systematic mutation set PMID:28428821
- SLO1: null, systematic mutation set PMID:28428821
- BUL1: null, systematic mutation set PMID:28428821
- NCS6: null, systematic mutation set PMID:28428821
- IES3: null, systematic mutation set PMID:28428821
- TOP1: null, systematic mutation set PMID:28428821
- VPS8: null, systematic mutation set PMID:28428821
- OPI6: null, systematic mutation set PMID:28428821
- GET2: null, systematic mutation set PMID:28428821
- GSH2: null, systematic mutation set PMID:28428821
- YCL002C: null, systematic mutation set PMID:28428821
- ERG4: null, systematic mutation set PMID:28428821
- RIM13: null, systematic mutation set PMID:28428821
- BOL2: null, systematic mutation set PMID:28428821
- MSC1: null, systematic mutation set PMID:28428821
- TAL1: null, classical genetics, reduced growth relative to wt in liquid media containing 30 mM formic acid PMID:38708451
- RPL13B: null, systematic mutation set PMID:28428821
- RPL42B: null, systematic mutation set PMID:28428821
- MIT1: null, systematic mutation set PMID:28428821
- GND1: null, classical genetics, growth completely inhibited in the presence of 30-40 mM formic acid using spot assays, reduced growt PMID:38708451
- VPS75: null, systematic mutation set PMID:28428821
- ARG8: null, systematic mutation set PMID:28428821
- HDA2: null, systematic mutation set PMID:28428821
- YHL008C: null, systematic mutation set PMID:28428821

Phenotype: resistance to chemicals: decreased (formic acid)
Parent terms: is a resistance to chemicals: decreased
